CLDN11 (Homo sapiens): relations recorded in MSigDB transcription factor motif sets

CLDN11 has its expression controlled by SP1; ZBTB14.